Organism: Homo sapiens
Source: Harmonizome dataset COMPARTMENTS Text-mining Protein Localization Evidence Scores
Set type: cellular component
Association: protein-cellular component associations from automated text-mining of biomedical literature
Measurement: association by text-mining

Genes (7):
- TBCEL (tubulin folding cofactor E like)
- TBCE (tubulin folding cofactor E)
- HSPA8 (heat shock protein family A (Hsp70) member 8)
- DCTN1 (dynactin subunit 1)
- ATP11A (ATPase phospholipid transporting 11A)
- TPM1 (tropomyosin 1)
- CSN1S1 (casein alpha s1)

Gene list: investment cone
A cytoskeletal part that consists of a microfilament-rich cone that forms round each nucleus in a spermatogenic cyst and translocates the length of the cyst during sperm individualization. (Gene Ontology, GO_0070865)
